mitochondrial neurodevelopmental disorder with abnormal movements and lactic acidosis, with or without seizures
Xenopus laevis, Alliance of Genome Resources disease annotations

An autosomal recessive intellectual developmental disorder characterized by delayed psychomotor development, intellectual disability, and abnormal motor function, including hypotonia, dystonia, ataxia, and spasticity that has material basis in homozygous or compound heterozygous mutation in the WARS2 gene on chromosome 1p12.

Identifier: DOID:0070751
Synonyms: mitochondrial neurodevelopmental disorder with abnormal movements and lactic acidosis and with or without seizures; NEMMLAS; NEURODEVELOPMENTAL DISORDER, MITOCHONDRIAL, WITH ABNORMAL MOVEMENTS AND LACTIC ACIDOSIS, WITH OR WITHOUT SEIZURES
Parent terms: is a autosomal recessive intellectual developmental disorder
Evidence codes: IEA electronic annotation

Associated genes (2):
- wars2.L (tryptophanyl tRNA synthetase 2, mitochondrial L homeolog): implicated via orthology, IEA based on WARS2 (Hsa)
- wars2.S (tryptophanyl tRNA synthetase 2, mitochondrial S homeolog): implicated via orthology, IEA based on WARS2 (Hsa)
